Gene set: Pitt-Hopkins Syndrome
Species: Homo sapiens
Database: Harmonizome dataset DisGeNET Gene-Disease Associations
Description: Pitt-Hopkins syndrome (PHS) is characterized by the association of intellectual deficit, characteristic facial dysmorphism and problems of abnormal and irregular breathing. (Orphanet Rare Disease Ontology, Orphanet_2896)
Link: https://www.disgenet.org/browser/0/1/0/C1970431
Set type: disease
Association: gene-disease associations curated from genetic association studies
Measurement: genetic association by data aggregation from genome-wide association and other genetic association studies

Genes (8):
- NEUROD1 (neuronal differentiation 1)
- TCF4 (transcription factor 4)
- PTEN (phosphatase and tensin homolog)
- FOXG1 (forkhead box G1)
- CNTNAP2 (contactin associated protein 2)
- MECP2 (methyl-CpG binding protein 2)
- ATR (ATR checkpoint kinase)
- NRXN1 (neurexin 1)
